# olfactory bulb axon guidance

Organism: Rattus norvegicus
Source: Gene Ontology annotations
Aspect: biological process
Evidence codes: ISO sequence orthology

The process in which the migration of an axon growth cone of a neuron in the olfactory bulb is directed to its target in the brain in response to a combination of attractive and repulsive cues.

Genes annotated directly (1):
- Bcl11b (BCL11 transcription factor B): acts upstream of or within, ISO

Identifier: GO:0071678
Synonyms: olfactory bulb axon pathfinding
Parent terms: is a axon guidance
